Organism: Homo sapiens
Source: Harmonizome dataset Pathway Commons Protein-Protein Interactions
Set type: interacting protein
Association: protein-protein associations from low-throughput or high-throughput protein-protein interaction data
Measurement: association by data aggregation

Genes (14):
WDR7 NELFCD RAB3GAP1 NRF1 ERC1 MTHFD1L AKTIP SMCHD1 UBC PIWIL1 KIF6 PIWIL2 NF1 RAB3A

Set: DMXL2
Dmx-like 2. This gene encodes a protein with 12 WD domains. Proteins with WD domains are involved in many functions including participation in signal transduction pathways. Participation of the encoded protein in regulation of the Notch signaling pathway has been demonstrated in vitro using several human cell lines (PMID:20810660). A gene encoding a similar protein is located on chromosome 5. Multiple transcript variants encoding different isoforms have been found for this gene. [provided by RefSeq, Aug 2011] (NCBI Entrez Gene Database, 23312)
Link: http://www.ncbi.nlm.nih.gov/gene/23312
